Organism: Homo sapiens
Source: Enrichr library Jensen COMPARTMENTS
Set type: proteins located in a subcellular compartment
Resource: http://compartments.jensenlab.org/

Genes (13):
- RGS11 (regulator of G protein signaling 11)
- GGT5 (gamma-glutamyltransferase 5)
- GNB5 (G protein subunit beta 5)
- PLCB1 (phospholipase C beta 1)
- SHC1 (SHC adaptor protein 1)
- RGS6 (regulator of G protein signaling 6)
- GNAT3 (G protein subunit alpha transducin 3)
- TRPM8 (transient receptor potential cation channel subfamily M member 8)
- KCNJ3 (potassium inwardly rectifying channel subfamily J member 3)
- RAP1GAP (RAP1 GTPase activating protein)
- SUCLG2 (succinate-CoA ligase GDP-forming subunit beta)
- RGS7 (regulator of G protein signaling 7)
- PLCB2 (phospholipase C beta 2)

Gene set: G-protein beta/gamma-subunit complex
